# protein-N-terminal-glutamate acetyltransferase activity

Organism: Nakaseomyces glabratus CBS 138
Source: Gene Ontology annotations
Aspect: molecular function
Evidence codes: IEA electronic annotation

Catalysis of the reaction: acetyl-CoA + N-terminal L-glutamate in peptide = CoA + N-acetyl-L-glutamate-peptide.

Genes annotated directly (1):
- CAGL0E04444g: enables, IEA

Identifier: GO:1990190
Synonyms: peptide-glutamate-alpha-N-acetyltransferase activity; protein-N-terminal-glutamate-alpha-N-acetyltransferase activity
Parent terms: is a protein-N-terminal amino-acid acetyltransferase activity
